Set: morphogenesis of an epithelium (GO:0002009)
Species: Drosophila melanogaster
Database: FlyEnrichr library GO Biological Process GeneRIF Predicted zscore
Set type: genes predicted for the term from their co-expression with genes already linked to it

Genes (108):
- gukh (GUK-holder)
- pzg (putzig)
- vari (varicose)
- tnc (tenectin)
- bowl (brother of odd with entrails limited)
- pon (partner of numb)
- Rm62 (Rm62)
- disp (dispatched)
- DCP2 (Decapping protein 2)
- Ptp10D (Protein tyrosine phosphatase 10D)
- PlexB (Plexin B)
- Ptp69D (Protein tyrosine phosphatase 69D)
- sano (serrano)
- psq (pipsqueak)
- heph (hephaestus)
- PDZ-GEF (PDZ domain-containing guanine nucleotide exchange factor)
- Inx2 (Innexin 2)
- kkv (krotzkopf verkehrt)
- crb (crumbs)
- noc (no ocelli)
- exd (extradenticle)
- numb (numb)
- dlp (dally-like)
- robo2 (roundabout 2)
- Sema2b (Semaphorin 2b)
- Tnks (tankyrase)
- fng (fringe)
- pod1 (pod1 coronin)
- Nrx-IV (Neurexin IV)
- hbs (hibris)
- trn (tartan)
- Mi-2 (Mi-2)
- ds (dachsous)
- Cep135 (Centrosomal protein 135kDa)
- Cad99C (Cadherin 99C)
- Wnt5 (Wnt oncogene analog 5)
- Fas3 (Fasciclin 3)
- sinu (sinuous)
- Ser (Serrate)
- ck (crinkled)
- Cirl (Calcium-independent receptor for alpha-latrotoxin)
- Dll (Distal-less)
- stan (starry night)
- Inx3 (Innexin 3)
- en (engrailed)
- uif (uninflatable)
- XNP (XNP)
- CtBP (C-terminal Binding Protein)
- Hsp27 (Heat shock protein 27)
- ci (cubitus interruptus)
- fj (four-jointed)
- Egfr (Epidermal growth factor receptor)
- esn (espinas)
- sas (stranded at second)
- Delta (delta)
- Tollo (tollo)
- zip (zipper)
- Psi (P-element somatic inhibitor)
- mav (maverick)
- Gli (Gliotactin)
- wde (windei)
- so (sine oculis)
- Act5C (Actin 5C)
- pk (prickle)
- tkv (thickveins)
- rols (rolling pebbles)
- CBP (sarcoplasmic calcium-binding protein)
- fra (frazzled)
- B-H1 (BarH1)
- ogre (optic ganglion reduced)
- PlexA (Plexin A)
- ec (echinus)
- fz (frizzled)
- Ance (Angiotensin converting enzyme)
- ed (echinoid)
- wg (wingless)
- grh (grainy head)
- enok (enoki mushroom)
- Dlish (Dachs ligand with SH3s)
- DIP2 (DISCO Interacting Protein 2)
- klar (klarsicht)
- Dad (Daughters against dpp)
- kug (kugelei)
- fz2 (frizzled 2)
- mirr (mirror)
- eya (eyes absent)
- Toll-7 (Toll-7)
- alpha-Man-IIa (alpha-Mannosidase class II a)
- N (Notch)
- Eph (Eph receptor tyrosine kinase)
- Chro (Chromator)
- wnd (wallenda)
- salm (spalt major)
- jing (jing)
- drl (derailed)
- emc (extra macrochaetae)
- shg (shotgun)
- ihog (interference hedgehog)
- Top2 (Topoisomerase 2)
- ft (fat)
- br (broad)
- EcR (Ecdysone receptor)
- rump (rumpelstiltskin)
- shf (shifted)
- 18w (18 wheeler)
- sdk (sidekick)
- mth (methuselah)
- nkd (naked cuticle)
